Organism: Homo sapiens
Source: Probes & Drugs

Targets (8):
- DHFR (dihydrofolate reductase): biochemical pActivity 7.72; cellular pActivity 7.52
- FOLA: biochemical pActivity 8.18
- LMJF06.0860/LMJF_06_0860: biochemical pActivity 8.64; cellular pActivity 7.52
- PTR1: cellular pActivity 5.53
- TB08.26N11.790/TB927.8.2210: cellular pActivity 7.3
- THYA: biochemical pActivity 4.05
- TP53 (tumor protein p53): biochemical pActivity 5.7
- TYMS (thymidylate synthetase): biochemical pActivity 4.54

Compound: METHOTREXATE
